Set: ATP-dependent RNA helicase activity (GO:0004004)
Species: Caenorhabditis elegans
Database: WormEnrichr library GO Molecular Function 2018
Set type: genes annotated to a Gene Ontology molecular function

Genes (18):
rha-2, ythc-2, let-355, mog-1, mtr-4, mog-4, vbh-1, ddx-15, smgl-2, mog-5, skih-2, rha-1, Y108F1.5, ddx-35, snrp-200, eri-7, C08F8.2, smg-2
